punctate palmoplantar keratoderma
Homo sapiens, GenCC gene-disease validity submissions

Identifier: MONDO:0017675

Genes (1):
- CCDC91 (coiled-coil domain containing 91): limited (autosomal dominant, G2P) PMID:38627542
